# GOBP_MOTILE_CILIUM_ASSEMBLY

Organism: Mus musculus
Source: MSigDB 2026.2.Mm, GO biological process

motile cilium assembly

Members (110):
- E2f4 (E2F transcription factor 4)
- Cfap65 (cilia and flagella associated protein 65)
- Kif3a (kinesin family member 3A)
- Neurl1a (neuralized E3 ubiquitin protein ligase 1A)
- Dnah7c (dynein, axonemal, heavy chain 7C)
- Tbc1d21 (TBC1 domain family, member 21)
- Ttll1 (tubulin tyrosine ligase-like 1)
- Nsun7 (NOL1/NOP2/Sun domain family, member 7)
- Cfap161 (cilia and flagella associated protein 161)
- Dnah7b (dynein, axonemal, heavy chain 7B)
- Mks1 (MKS transition zone complex subunit 1)
- Ccdc38 (coiled-coil domain containing 38)
- Misfa (mitochondrial sheath formation associated)
- Dnaaf11 (dynein axonemal assembly factor 11)
- Mir34b (microRNA 34b)
- Cfap43 (cilia and flagella associated protein 43)
- Ift88 (intraflagellar transport 88)
- Dzip1 (DAZ interacting protein 1)
- Cfap206 (cilia and flagella associated protein 206)
- Cep70 (centrosomal protein 70)
- Dynll1 (dynein light chain LC8-type 1)
- Dnaaf3 (dynein, axonemal assembly factor 3)
- Mir449a (microRNA 449a)
- Mir449b (microRNA 449b)
- Cpap (centrosome assembly and centriole elongation protein)
- Cfap69 (cilia and flagella associated protein 69)
- Cfap97d1 (CFAP97 domain containing 1)
- Cfap61 (cilia and flagella associated protein 61)
- Ccdc146 (coiled-coil domain containing 146)
- Enkd1 (enkurin domain containing 1)
- Cfap119 (cilia and flagella associated protein 119)
- Cfap57 (cilia and flagella associated protein 57)
- Cabcoco1 (ciliary associated calcium binding coiled-coil 1)
- Jhy (junctional cadherin complex regulator)
- Atmin (ATM interactor)
- Tpgs1 (tubulin polyglutamylase complex subunit 1)
- Armc2 (armadillo repeat containing 2)
- Dnah3 (dynein, axonemal, heavy chain 3)
- Cfap47 (cilia and flagella associated protein 47)
- Foxj1 (forkhead box J1)
- Yif1b (Yip1 interacting factor homolog B (S. cerevisiae))
- Mcidas (multiciliate differentiation and DNA synthesis associated cell cycle protein)
- Pdcl2 (phosducin-like 2)
- Dnah12 (dynein, axonemal, heavy chain 12)
- Spag6l (sperm associated antigen 6-like)
- Spef2 (sperm flagellar 2)
- Mir34c (microRNA 34c)
- Ulk4 (unc-51-like kinase 4)
- Ccdc159 (coiled-coil domain containing 159)
- Cfap70 (cilia and flagella associated protein 70)
- Fsip2 (fibrous sheath-interacting protein 2)
- Ift81 (intraflagellar transport 81)
- Meig1 (meiosis expressed gene 1)
- Pfn4 (profilin family, member 4)
- Ccdc188 (coiled-coil domain containing 188)
- Cfap157 (cilia and flagella associated protein 157)
- Dnali1 (dynein, axonemal, light intermediate polypeptide 1)
- Lrrc46 (leucine rich repeat containing 46)
- Ccdc40 (coiled-coil domain containing 40)
- Vdac3 (voltage-dependent anion channel 3)
- Drc1 (dynein regulatory complex subunit 1)
- Intu (inturned planar cell polarity protein)
- Ttll5 (tubulin tyrosine ligase-like family, member 5)
- Cep131 (centrosomal protein 131)
- Ccdc183 (coiled-coil domain containing 183)
- Zmynd10 (zinc finger, MYND domain containing 10)
- Rsph9 (radial spoke head 9 homolog (Chlamydomonas))
- Bbs4 (Bardet-Biedl syndrome 4)
- Ttc12 (tetratricopeptide repeat domain 12)
- Cep78 (centrosomal protein 78)
- Cfap221 (cilia and flagella associated protein 221)
- Dnah7a (dynein, axonemal, heavy chain 7A)
- Cfap58 (cilia and flagella associated protein 58)
- Dnah1 (dynein, axonemal, heavy chain 1)
- Spata6 (spermatogenesis associated 6)
- Rab29 (RAB29, member RAS oncogene family)
- Ccdc39 (coiled-coil domain containing 39)
- Cfap54 (cilia and flagella associated protein 54)
- Cfap20 (cilia and flagella associated protein 20)
- Bbof1 (basal body orientation factor 1)
- Cep128 (centrosomal protein 128)
- Htt (huntingtin)
- Mns1 (meiosis-specific nuclear structural protein 1)
- Cfap44 (cilia and flagella associated protein 44)
- Spag17 (sperm associated antigen 17)
- Mycbpap (MYCBP associated protein)
- Bbs2 (Bardet-Biedl syndrome 2)
- Ube2b (ubiquitin-conjugating enzyme E2B)
- Pla2g3 (phospholipase A2, group III)
- Iqcg (IQ motif containing G)
- Cc2d2a (coiled-coil and C2 domain containing 2A)
- Ahi1 (Abelson helper integration site 1)
- Dnhd1 (dynein heavy chain domain 1)
- Mir449c (microRNA 449c)
- Rab10 (RAB10, member RAS oncogene family)
- Poc1b (POC1 centriolar protein B)
- Cfap53 (cilia and flagella associated protein 53)
- Akap4 (A kinase anchor protein 4)
- Spag16 (sperm associated antigen 16)
- Klc3 (kinesin light chain 3)
- Drc7 (dynein regulatory complex subunit 7)
- Noto (notochord homeobox)
- Zmynd12 (zinc finger, MYND domain containing 12)
- Armc12 (armadillo repeat containing 12)
- Ccdc181 (coiled-coil domain containing 181)
- Gk2 (glycerol kinase 2)
- Ift57 (intraflagellar transport 57)
- Rsph6a (radial spoke head 6 homolog A (Chlamydomonas))
- Dnaaf1 (dynein, axonemal assembly factor 1)
- Iqcn (IQ motif containing N)

Exact source: GO:0044458
